Drug targets in DrugBank (Homo sapiens), target genes, then the drug

PTGR1, PTGR2: (5E,13E)-11-HYDROXY-9,15-DIOXOPROSTA-5,13-DIEN-1-OIC ACID
PTGS1: (+)-2-(4-biphenyl)propionic acid
PTGS1: (3-Chloro-4-Propoxy-Phenyl)-Acetic Acid
PTGS1: 1-(4-IODOBENZOYL)-5-METHOXY-2-METHYL INDOLE-3-ACETIC ACID
PTGS1: 2-Bromoacetyl Group
PTGS1: 2-[1-(4-chlorobenzoyl)-5-methoxy-2-methyl-1H-indol-3-yl]-n-[(1R)-1-(hydroxymethyl)propyl]acetamide
PTGS1: 2-[1-(4-chlorobenzoyl)-5-methoxy-2-methyl-1H-indol-3-yl]-n-[(1S)-1-(hydroxymethyl)propyl]acetamide
PTGS1: Acetic Acid Salicyloyl-Amino-Ester
PTGS1, ALOX5: Diethylcarbamazine
PTGS1: Epicatechin
PTGS1: Flurbiprofen Methyl Ester
PTGS1: Metamizole
PTGS1: O-acetyl-L-serine
PTGS1: P-(2'-Iodo-5'-Thenoyl)Hydrotropic Acid
PTGS2: 1-Phenylsulfonamide-3-Trifluoromethyl-5-Parabromophenylpyrazole
PTGS2, PTGS1: Aceclofenac
PTGS2, PTGS1: Acemetacin
PTGS2: Alclofenac
PTGS2, PTGS1: Ampiroxicam
PTGS2, PTGS1: Antipyrine
PTGS2, PTGS1: Antrafenine
PTGS2: Apricoxib
PTGS2, PTGS1: Bendazac
PTGS2, PTGS1: Benzydamine
PTGS2, PTGS1: Bromfenac
PTGS2, PTGS1: Carprofen
PTGS2, PTGS1: Choline magnesium trisalicylate
PTGS2: Cimicoxib
PTGS2, PTGS1: Dexketoprofen
PTGS2, PTGS1: Diclofenac
PTGS2, PTGS1: Diflunisal
PTGS2, PTGS1: Dihomo-gamma-linolenic acid
PTGS2, PTGS1: Droxicam
PTGS2: Etoricoxib
PTGS2, PTGS1: Fenbufen
PTGS2: Firocoxib
PTGS2, PTGS1: Flurbiprofen
PTGS2: GW-406381
PTGS2, PTGS1: Glycol salicylate
PTGS2, PTGS1, ALOX5: Honokiol
